autosomal dominant intellectual developmental disorder 57
Xenopus tropicalis, Alliance of Genome Resources disease annotations

An autosomal dominant intellectual developmental disorder that has material basis in heterozygous mutation in the TLK2 gene on chromosome 17q23.

Identifier: DOID:0061031
Synonyms: autosomal dominant mental retardation 57; INTELLECTUAL DISABILITY, AUTOSOMAL DOMINANT 57; MRD57
Parent terms: is a autosomal dominant intellectual developmental disorder
Evidence codes: IEA electronic annotation

Associated genes (1):
- tlk2 (tousled like kinase 2): implicated via orthology, IEA based on TLK2 (Hsa)
